# establishment of protein localization to peroxisome

Organism: Canis lupus familiaris
Source: Gene Ontology annotations
Aspect: biological process
Evidence codes: IEA electronic annotation

The directed movement of a protein to a specific location in a peroxisome.

Genes annotated directly (1):
- PEX19 (peroxisomal biogenesis factor 19): involved in, IEA

Further genes annotated to more specific terms (13):
LONP2, PEX1, PEX10, PEX12, PEX13, PEX14, PEX2, PEX3, PEX5, PEX5L, PEX6, PEX7, ZFAND6

Identifier: GO:0072663
Synonyms: establishment of protein localisation to peroxisome
Parent terms: is a establishment of protein localization to organelle
Child terms with annotated genes: protein targeting to peroxisome (5); protein import into peroxisome matrix (11); protein import into peroxisome membrane (2)
